peptide receptor activity
Homo sapiens, Harmonizome dataset GO Molecular Function Annotations 2015

Combining with an extracellular or intracellular peptide to initiate a change in cell activity. (Gene Ontology, GO_0001653)

Link: http://amigo.geneontology.org/amigo/term/GO:0001653
Set type: molecular function

Genes (123):
ACKR2, ACKR3, ACKR4, AGTR1, AGTR2, AGTRAP, AVPR1A, AVPR1B, AVPR2, BDKRB1, BDKRB2, BRS3, C3AR1, C5AR1, C5AR2, CALCR, CALCRL, CCKAR, CCKBR, CCR1, CCR10, CCR2, CCR3, CCR4, CCR5,
CCR6, CCR7, CCR8, CCR9, CCRL2, CMKLR1, CRCP, CRHR1, CX3CR1, CXCR1, CXCR2, CXCR3, CXCR4, CXCR5, CXCR6, EDNRA, EDNRB, F2R, F2RL1, F2RL2, F2RL3, FPR1, FPR2, FPR3, FSHR,
GALR1, GALR2, GALR3, GCGR, GLP1R, GLP2R, GP1BA, GPR139, GPR143, GPR17, GPR37, GPR37L1, GPR75, GPR83, GRPR, HCRTR1, HCRTR2, INPP5K, KISS1R, LHCGR, MAS1, MC1R, MC2R, MC3R, MC4R,
MC5R, MCHR1, NLRP6, NMBR, NMUR1, NMUR2, NPBWR1, NPBWR2, NPFFR1, NPFFR2, NPR1, NPR2, NPR3, NPSR1, NPY1R, NPY2R, NPY5R, NTSR1, NTSR2, OGFR, OPRD1, OPRK1, OPRL1, OPRM1, OXTR,
PRLHR, PROKR1, PROKR2, QRFPR, RAMP1, RGR, RXFP3, RXFP4, SIGMAR1, SORCS1, SORCS2, SORCS3, SSTR1, SSTR2, SSTR3, SSTR4, SSTR5, TACR1, TACR2, TACR3, TSHR, UTS2R, XCR1
